ELANE
Homo sapiens, Harmonizome dataset Pathway Commons Protein-Protein Interactions

elastase, neutrophil expressed. Elastases form a subfamily of serine proteases that hydrolyze many proteins in addition to elastin. Humans have six elastase genes which encode the structurally similar proteins. The product of this gene hydrolyzes proteins within specialized neutrophil lysosomes, called azurophil granules, as well as proteins of the extracellular matrix following the protein's release from activated neutrophils. The enzyme may play a role in degenerative and inflammatory diseases by its proteolysis of collagen-IV and elastin of the extracellular matrix. This protein degrades the outer membrane protein A (OmpA) of E. coli as well as the virulence factors of such bacteria as Shigella, Salmonella and Yersinia. Mutations in this gene are associated with cyclic neutropenia and severe congenital neutropenia (SCN). This gene is clustered with other serine protease gene family members, azurocidin 1 and proteinase 3 genes, at chromosome 19pter. All 3 genes are expressed coordinately and their protein products are packaged together into azurophil granules during neutrophil differentiation. [provided by RefSeq, May 2009] (NCBI Entrez Gene Database, 1991)

Link: http://www.ncbi.nlm.nih.gov/gene/1991
Set type: interacting protein
Association: protein-protein associations from low-throughput or high-throughput protein-protein interaction data
Measurement: association by data aggregation

Genes (87):
- ANXA1 (annexin A1)
- CAMP (cathelicidin antimicrobial peptide)
- CBX3 (chromobox 3)
- CKB (creatine kinase B)
- CSF3 (colony stimulating factor 3)
- CSF3R (colony stimulating factor 3 receptor)
- CTSG (cathepsin G)
- CXCL12 (C-X-C motif chemokine ligand 12)
- CXCR4 (C-X-C motif chemokine receptor 4)
- DEFA1 (defensin alpha 1)
- DEFA3 (defensin alpha 3)
- DEFA4 (defensin alpha 4)
- DMBT1 (deleted in malignant brain tumors 1)
- ELN (elastin)
- F2R (coagulation factor II thrombin receptor)
- F2RL1 (F2R like trypsin receptor 1)
- F5 (coagulation factor V)
- GAPDH (glyceraldehyde-3-phosphate dehydrogenase)
- GRN (granulin precursor)
- GZMB (granzyme B)
- H2AC12 (H2A clustered histone 12)
- H2AC13 (H2A clustered histone 13)
- H2AC14 (H2A clustered histone 14)
- H2AC19 (H2A clustered histone 19)
- H2AC20 (H2A clustered histone 20)
- H2AC25 (H2A clustered histone 25)
- H2AC4 (H2A clustered histone 4)
- H2AC6 (H2A clustered histone 6)
- H2AC7 (H2A clustered histone 7)
- H2AJ (H2A.J histone)
- H2BC12 (H2B clustered histone 12)
- H2BC13 (H2B clustered histone 13)
- H2BC14 (H2B clustered histone 14)
- H2BC15 (H2B clustered histone 15)
- H2BC18 (H2B clustered histone 18)
- H2BC5 (H2B clustered histone 5)
- H2BC7 (H2B clustered histone 7)
- H2BC9 (H2B clustered histone 9)
- H4C6 (H4 clustered histone 6)
- IGHA1 (immunoglobulin heavy constant alpha 1)
- IGHG1 (immunoglobulin heavy constant gamma 1 (G1m marker))
- IGHG2 (immunoglobulin heavy constant gamma 2 (G2m marker))
- IGKC (immunoglobulin kappa constant)
- IGLC1 (immunoglobulin lambda constant 1)
- IGLC2 (immunoglobulin lambda constant 2)
- IGLC6 (immunoglobulin lambda constant 6)
- ITGAM (integrin subunit alpha M)
- KNG1 (kininogen 1)
- KPNA3 (karyopherin subunit alpha 3)
- KPNA4 (karyopherin subunit alpha 4)
- KPNB1 (karyopherin subunit beta 1)
- LPA (lipoprotein(a))
- LRP1 (LDL receptor related protein 1)
- LTF (lactotransferrin)
- LYZ (lysozyme)
- MMP1 (matrix metallopeptidase 1)
- MMP7 (matrix metallopeptidase 7)
- MMP8 (matrix metallopeptidase 8)
- MPO (myeloperoxidase)
- NID1 (nidogen 1)
- NOTCH2NLA (notch 2 N-terminal like A)
- PFN1 (profilin 1)
- PIP (prolactin induced protein)
- PLAUR (plasminogen activator, urokinase receptor)
- PRTN3 (proteinase 3)
- SDC1 (syndecan 1)
- SERPINA1 (serpin family A member 1)
- SERPINA3 (serpin family A member 3)
- SERPINB1 (serpin family B member 1)
- SERPINB13 (serpin family B member 13)
- SERPIND1 (serpin family D member 1)
- SERPINE1 (serpin family E member 1)
- SERPINF2 (serpin family F member 2)
- SERPING1 (serpin family G member 1)
- SLPI (secretory leukocyte peptidase inhibitor)
- STAT1 (signal transducer and activator of transcription 1)
- STAT2 (signal transducer and activator of transcription 2)
- TFPI (tissue factor pathway inhibitor)
- TGFA (transforming growth factor alpha)
- THBS1 (thrombospondin 1)
- VCAM1 (vascular cell adhesion molecule 1)
- YARS1 (tyrosyl-tRNA synthetase 1)
- YWHAB (tyrosine 3-monooxygenase/tryptophan 5-monooxygenase activation protein beta)
- YWHAE (tyrosine 3-monooxygenase/tryptophan 5-monooxygenase activation protein epsilon)
- YWHAG (tyrosine 3-monooxygenase/tryptophan 5-monooxygenase activation protein gamma)
- YWHAQ (tyrosine 3-monooxygenase/tryptophan 5-monooxygenase activation protein theta)
- YWHAZ (tyrosine 3-monooxygenase/tryptophan 5-monooxygenase activation protein zeta)
